# positive regulation of activin receptor signaling pathway

Organism: Mus musculus
Source: Gene Ontology annotations
Aspect: biological process
Evidence codes: IDA direct assay; IEA electronic annotation; IGI genetic interaction; ISO sequence orthology

Any process that activates or increases the frequency, rate or extent of the activity of any activin receptor signaling pathway.

Genes annotated directly (3):
- Zc3h3 (zinc finger CCCH type containing 3): acts upstream of or within, IGI with Acvr1b PMID:16115198
- Synj2bp (synaptojanin 2 binding protein): involved in, IDA PMID:16648306
- Fgf9 (fibroblast growth factor 9): acts upstream of or within, IDA (positively regulates activin receptor signaling pathway) PMID:23034635

Genes annotated directly: involved in, IEA; ISO (4):
- Acvr1b (activin A receptor, type 1B)
- Acvr2a (activin receptor IIA)
- Acvr2b (activin receptor IIB)
- Csnk2b (casein kinase 2, beta polypeptide)

Identifier: GO:0032927
Synonyms: positive regulation of activin receptor signalling pathway; up regulation of activin receptor signaling pathway; up-regulation of activin receptor signaling pathway; upregulation of activin receptor signaling pathway
Parent terms: is a regulation of activin receptor signaling pathway; is a positive regulation of transmembrane receptor protein serine/threonine kinase signaling pathway
Regulates: positively regulates activin receptor signaling pathway
